Organism: Homo sapiens
Source: Harmonizome dataset HPO Gene-Disease Associations
Set type: phenotype
Association: gene-phenotype associations by mapping disease genes to disease phenotypes
Measurement: association by data aggregation

Genes (17):
- TYR (tyrosinase)
- MYO5A (myosin VA)
- AP3B1 (adaptor related protein complex 3 subunit beta 1)
- UBE3A (ubiquitin protein ligase E3A)
- MECP2 (methyl-CpG binding protein 2)
- LPAR6 (lysophosphatidic acid receptor 6)
- PDE4D (phosphodiesterase 4D)
- UROC1 (urocanate hydratase 1)
- UBR1 (ubiquitin protein ligase E3 component n-recognin 1)
- RMRP (RNA component of mitochondrial RNA processing endoribonuclease)
- ESCO2 (establishment of sister chromatid cohesion N-acetyltransferase 2)
- RAB27A (RAB27A, member RAS oncogene family)
- CDKL5 (cyclin dependent kinase like 5)
- SLC17A5 (solute carrier family 17 member 5)
- PAH (phenylalanine hydroxylase)
- MLPH (melanophilin)
- TP63 (tumor protein p63)

Gene list: generalized hypopigmentation of hair
Reduced pigmentation of hair diffusely. (Human Phenotype Ontology, HP_0011358)
Link: http://compbio.charite.de/hpoweb/showterm?id=HP:0011358
